Organism: Homo sapiens
Source: Harmonizome dataset GO Biological Process Annotations 2023
Set type: biological process
Association: gene-biological process associations from curated gene annotations
Measurement: association by literature curation

Genes (33):
H1-0 LMNA UHRF1 BAHD1 LMNB2 H1-9P TNP1 SCMH1 LMNB1 NRDE2 CTBP1 L3MBTL1 SIRT1 HMGB1 POLE3 BAZ2A RB1 PPM1D SMARCA5 SIRT2 SPTY2D1 CBX3 EZH1 EZH2 UBR2
ARB2A TRIP12 KMT2D ZNFX1 UBR5 ARB2BP HMGA2 HDAC5

Set: heterochromatin formation
The assembly of chromatin into heterochromatin, a compact and highly condensed form that is often, but not always, transcriptionally silent. (Gene Ontology, GO_0031507)
Link: http://amigo.geneontology.org/amigo/term/GO_0031507
